# polysaccharide catabolic process

Organism: Schizosaccharomyces pombe
Source: Gene Ontology annotations
Aspect: biological process
Evidence codes: IC inferred by curator; IEA electronic annotation

The chemical reactions and pathways resulting in the breakdown of a polysaccharide, a polymer of many (typically more than 10) monosaccharide residues linked glycosidically.

Genes annotated directly (3):
- exg1 (cell wall glucan 1,6-beta-glucosidase Exg1): involved in, IEA
- gto2 (alpha-glucosidase): involved in, IC
- mal1 (maltase alpha-glucosidase Mal1): involved in, IC PMID:18556189

Further genes annotated to more specific terms (17):
atg3, exg2, atg1801, psu2, agn1, atg1803, psu1, atg1802, eng2, SPOM_SPBC1683.04, adg3, crr1, exg3, atg12, meu17, atg2, eng1

Identifier: GO:0000272
Synonyms: polysaccharide breakdown; polysaccharide catabolism; polysaccharide degradation
Parent terms: is a polysaccharide metabolic process; is a macromolecule catabolic process; is a carbohydrate catabolic process
Child terms with annotated genes: glucan catabolic process (12); cell septum edging catabolic process (1); cell wall polysaccharide catabolic process (5)
